DINOPROSTONE
Homo sapiens, Probes & Drugs

Targets (26):
- PTGER4 (prostaglandin E receptor 4): agonist; biochemical pActivity 8.1; cellular pActivity 9.15
- PTGFR (prostaglandin F receptor): agonist, antagonist; biochemical pActivity 6.65; cellular pActivity 6.6
- PTGER3 (prostaglandin E receptor 3): agonist; biochemical pActivity 8.89; cellular pActivity 8.66
- PTGDR2 (prostaglandin D2 receptor 2): agonist; biochemical pActivity 5.3
- PDE4D (phosphodiesterase 4D): biochemical pActivity 4.96
- CATSPER3 (cation channel sperm associated 3): activator; biochemical pActivity 6.3
- CATSPER4 (cation channel sperm associated 4): activator; biochemical pActivity 6.3
- PTGER1 (prostaglandin E receptor 1): agonist; biochemical pActivity 7.75; cellular pActivity 8.24
- CATSPER1 (cation channel sperm associated 1): activator; biochemical pActivity 6.3
- CATSPER2 (cation channel sperm associated 2): activator; biochemical pActivity 6.3
- ESR1 (estrogen receptor 1): biochemical pActivity 4.64
- PTGER2 (prostaglandin E receptor 2): agonist; biochemical pActivity 7.8; cellular pActivity 8.31
- TSHR (thyroid stimulating hormone receptor): biochemical pActivity 8.0
- PGR (progesterone receptor): biochemical pActivity 5.35
- HPGD (15-hydroxyprostaglandin dehydrogenase): biochemical pActivity 4.55
- OPRK1 (opioid receptor kappa 1): biochemical pActivity 4.66
- SLC22A6 (solute carrier family 22 member 6): cellular pActivity 5.47
- PTGS1 (prostaglandin-endoperoxide synthase 1): biochemical pActivity 4.82
- TBXA2R (thromboxane A2 receptor): agonist; biochemical pActivity 4.5
- SLC22A20P (solute carrier family 22 member 20, pseudogene): cellular pActivity 4.74
- NR1I2 (nuclear receptor subfamily 1 group I member 2): biochemical pActivity 6.11
- PTGIR (prostaglandin I2 receptor): biochemical pActivity 6.58; cellular pActivity 6.46
- MAPK1 (mitogen-activated protein kinase 1): biochemical pActivity 5.75
- SLCO2A1 (solute carrier organic anion transporter family member 2A1): binding agent
- PTGDR (prostaglandin D2 receptor): agonist; biochemical pActivity 6.75
- AR (androgen receptor): biochemical pActivity 4.64
